Organism: Homo sapiens
Source: ChEA3 tissue library, ovary
Content: genes co-expressed with the factor in samples of this tissue

Co-expressed genes (300):
ZNF626, ZNF254, ZNF91, PCMTD1, ZNF708, ZNF506, PLCG2, ZNF253, KLHL24, ZNF117, REST, ZNF681, KANSL1L, PATJ, ZNF148, ZNF43, ZNF322, ZBTB44, ALG10B, TMEM106B, GLRX5, ZNF493, ZBTB41, AHR, KCND2,
CREBRF, ZNF354B, ZNF680, SFT2D2, CTD-2245F17.3, PCMTD2, PHC3, ZBTB10, ZNF33A, FGD4, ESR1, ZNF440, SMAD2, HBP1, ZNF292, ZNF451, CEP68, PHIP, NRSN1, FBXL5, ZNF93, ZNF208, KCTD12, CTD-2192J16.17, PPEF2,
RIMBP3C, N4BP2L1, ATF7IP, ZNF124, MBOAT1, IFT70B, TXNDC15, PLXDC2, TIA1, LPP, ZNF678, DNAJC10, ZNF460, ZYG11B, KMT2C, ZFX, CARF, SORL1, RP11-255H23.2, ZNF252P, TCEA3, ZNF627, ARHGAP5, PNRC1, UBR2,
SESN3, ZNF107, PPP4R3B, FZD3, VN1R85P, RO60, ZNF800, MAN1A2, ENPP4, BIRC6, AVL9, HIPK3, MON2, ZNF100, BNIP3P8, PPP1R9A, UBN2, SNX13, STK38L, MAGT1, PEX1, DDX6, ZNF564, MPP7, ZKSCAN1,
ZNF525, TOGARAM1, ZNF518A, ZNF268, AGO3, RICTOR, BLTP3A, SCAI, CREB1, ZNF704, ZNF844, NDUFB1, ZBTB20, GOLM2, OMA1, YIPF4, BNIP3P22, CHL1, SH3YL1, ZNF558, NAB1, ZNF808, EIF4E3, DENND1B, ZNF519,
ATM, SCAF11, NDUFB4P6, SPINK9, ARHGEF3, RNF115, AFTPH, DIPK2A, SLC35A3, SP3, ZNF266, C1GALT1, FAM135A, ZNF394, GMPR, PIAS2, EPM2AIP1, BLOC1S6, CEPT1, SLC30A6, TRIM38, ZBTB37, SPAST, FAM8A1, HSPE1P13,
PLLP, RNPC3, CP, TC2N, HEATR5A, EIF4A2, TCP11L2, FNIP1, CYB5R4, ZDHHC21, ARHGAP12, ZNF623, PTPN4, AKAP9, SACK1A, SKIL, PPP4R2, HAPSTR1, BMPR1A, HAUS3, VPS13C, FEM1B, MORC3, KLHL7, RSBN1L,
ZNF250, APPL1, SLC15A2, CLN5, ZNF543, XIAP, RP11-35D5.4, RP11-705C15.2, ZNF730, AP000769.1, BNIP3P40, MSR1, ZNF770, SPG11, H1-3, AC005477.1, LRBA, CTNNB1, PLEKHA3, VPS50, UBE4A, BMPR2, RP5-1000K24.2, PAIP2B, VCPIP1,
RP11-277I20.2, ZNF709, ZNF876P, FBXO21, ZNF14, THUMPD1, PCNP, ANKIB1, MOB1A, NAALADL2, ATOSA, DPY19L4, H1-2, RP11-211A18.1, MGAT4A, SELENOP, KRIT1, RP11-255H23.5, ADNP, NHLRC2, MGA, PPM1A, LIN7C, TBL1XR1, RBBP4,
ZNF772, FBXL4, THADA, USP53, PUS7L, RP13-492C18.1, ZNF426, EXOC4, MRPL42, CAND1, KPNA5, LY75, EPC1, ZMYM4, RPAP2, AC005086.3, BNIP3P33, SENP7, BNIP3P25, HNRNPA1P54, RASSF9, KIAA1328, PPIP5K2, MTND2P2, FRMD4B,
DCUN1D1, TIGD1, ACOX1, WASL, INO80D, H2BC4, CSRNP3, RP11-580P21.1, HLA-DQA1, DBT, NOPCHAP1, RFX3, FAM228B, ZNF33B, ODF2L, ZNF160, ZNF736, ILDR2, DENND11, GTF2I, TMEM165, FRK, DENND4C, ZNF791, ELF2,
RP11-744O11.2, ZNF559, ZNF382, NFIA, MYLIP, STEAP2, MINDY4, LIFR, ZNF644, ZNF701, SUCO, PALMD, RASEF, H4C4, MTND5P26, RP11-550A18.1, USP6NL, AC003989.3, ST8SIA4, KCNE3, ATL2, ZNF280D, ING4, MKLN1, PRKCI

Transcription factor: ZNF737 (zinc finger protein 737)
